Phenotype: chemical compound accumulation: increased (pyridoxine 5'-phosphate)
Species: Saccharomyces cerevisiae S288C
Database: Saccharomyces Genome Database phenotype annotations
Parent terms: is a chemical compound accumulation: increased

Genes whose perturbation gives this phenotype (1):
- YBL036C (pyridoxal phosphate homeostasis protein): null, classical genetics, glucose PMID:37451483
